Relations of Homo sapiens CHD4 in curated interaction databases, through Pathway Commons (part 2 of 2)

CHD4 interacts with NASP (BioGRID) [PMID 35831314]; NAT10 (BioGRID) [PMID 28977666]; NCAM2 (IntAct) [PMID 35914814]; NCAPD2 (BioGRID) [PMID 35831314]; NCAPG (BioGRID) [PMID 35831314]; NCAPH (BioGRID) [PMID 35831314]; NCBP3 (BioGRID) [PMID 28977666]; NCL (BioGRID) [PMID 27049334, 28977666]; NCOA5 (BioGRID) [PMID 28977666]; NDN (BioGRID) [PMID 32529326]; NEAT1 (BioGRID) [PMID 29907651]; NFATC1 (IntAct/BioGRID) [PMID 25609649]; NFATC2 (BioGRID) [PMID 27637333]; NIFK (BioGRID) [PMID 28977666]; NKRF (BioGRID) [PMID 28977666]; NKX2-1 (BioGRID) [PMID 28192407]; NMI (BioGRID) [PMID 35831314]; NOC2L (BioGRID) [PMID 28977666]; NOC3L (BioGRID) [PMID 28977666]; NOC4L (BioGRID) [PMID 28977666]; NOL10 (BioGRID) [PMID 28977666]; NOL4 (BioGRID) [PMID 33961781]; NOL4L (BioGRID) [PMID 33283408]; NOL6 (BioGRID) [PMID 28977666]; NOL9 (BioGRID) [PMID 28977666].
CHD4 interacts with NOLC1 (BioGRID) [PMID 21555454, 28977666, 32744500]; NOM1 (BioGRID) [PMID 28977666]; NONO (BioGRID) [PMID 28977666]; NOP14 (BioGRID) [PMID 28977666]; NOP2 (BioGRID) [PMID 28977666]; NOP56 (BioGRID) [PMID 28977666, 32744500]; NOP58 (BioGRID) [PMID 28977666, 32744500]; NOTCH1 (IntAct/BioGRID) [PMID 23022380]; NPM1 (IntAct/BioGRID) [PMID 28977666, 30021884]; NR2C1 (BioGRID) [PMID 21670149]; NR2C2 (BioGRID) [PMID 21670149, 30463901]; NR4A1 (IntAct/BioGRID) [PMID 19321449, 20195357]; NSD2 (BioGRID) [PMID 31248990]; NSL1 (BioGRID) [PMID 24981860]; NTRK1 (BioGRID) [PMID 25921289]; NUFIP2 (BioGRID) [PMID 28977666]; NUMA1 (BioGRID) [PMID 28977666, 32744500, 35271311]; OBSL1 (BioGRID) [PMID 24711643]; ODF2L (IntAct/BioGRID) [PMID 30021884]; OGG1 (BioGRID) [PMID 28486105]; PABPC1 (BioGRID) [PMID 28977666]; PABPC4 (BioGRID) [PMID 28977666]; PAF1 (BioGRID) [PMID 28977666]; PARK7 (BioGRID) [PMID 20127688]; PARP1 (BioGRID) [PMID 26546801, 26565020, 28977666, 35013556, 35271311].
CHD4 interacts with PATZ1 (BioGRID) [PMID 28977666]; PAXBP1 (BioGRID) [PMID 28977666]; PBRM1 (BioGRID) [PMID 32744500]; PCBP2 (BioGRID) [PMID 28977666]; PCGF6 (BioGRID) [PMID 24981860]; PCNT (BioGRID) [PMID 17626165]; PDCD11 (BioGRID) [PMID 28977666]; PDHA1 (IntAct/BioGRID) [PMID 29128334]; PDPK1 (IntAct/BioGRID) [PMID 31980649]; PES1 (BioGRID) [PMID 28977666]; PHB1 (BioGRID) [PMID 28977666]; PHB2 (BioGRID) [PMID 28977666]; PHF1 (BioGRID) [PMID 24981860]; PHF14 (BioGRID) [PMID 28977666, 32744500]; PHF20L1 (IntAct/BioGRID) [PMID 26186194, 28514442]; PHF5A (BioGRID) [PMID 32228507]; PHF6 (BioGRID) [PMID 22720776]; PHIP (BioGRID) [PMID 29089422]; PINK1 (BioGRID) [PMID 31300519]; PIP (BioGRID) [PMID 28977666, 33961781]; PKP1 (BioGRID) [PMID 28977666]; PLEKHA4 (BioGRID) [PMID 31091453]; PMF1 (BioGRID) [PMID 24981860]; PML (BioGRID) [PMID 18644863]; PNN (BioGRID) [PMID 28977666, 32744500].
CHD4 interacts with PNO1 (BioGRID) [PMID 28977666]; POF1B (BioGRID) [PMID 28977666]; POGZ (BioGRID) [PMID 24981860, 32744500]; POLD3 (BioGRID) [PMID 21670149]; POLDIP3 (BioGRID) [PMID 28977666]; PPAN (BioGRID) [PMID 28977666]; PPP1CB (BioGRID) [PMID 28977666]; PPP1CC (BioGRID) [PMID 28977666]; PPP1R12A (BioGRID) [PMID 35831314]; PPP4R2 (BioGRID) [PMID 35831314]; PPP4R3A (BioGRID) [PMID 35831314]; PPP6R3 (BioGRID) [PMID 35831314]; PRC1 (BioGRID) [PMID 31586073]; PRDM16 (BioGRID) [PMID 30462309]; PRKACB (BioGRID) [PMID 34244791]; PRKAR2A (BioGRID) [PMID 35831314]; PRKCI (BioGRID) [PMID 35831314]; PRKDC (BioGRID) [PMID 28977666]; PRKN (BioGRID) [PMID 35256949, 35509820]; PROX1 (BioGRID) [PMID 32744500]; PRP4K (BioGRID) [PMID 28977666]; PRPF19 (BioGRID) [PMID 28977666]; PRPF3 (BioGRID) [PMID 28977666]; PRPF31 (BioGRID) [PMID 28977666]; PRPF4 (BioGRID) [PMID 28977666].
CHD4 interacts with PRPF40A (BioGRID) [PMID 28977666]; PRPF6 (BioGRID) [PMID 28977666]; PRPF8 (BioGRID) [PMID 28977666]; PRRC2C (BioGRID) [PMID 28977666]; PRSS1 (BioGRID) [PMID 28977666]; PSIP1 (BioGRID) [PMID 28977666]; PSMC6 (BioGRID) [PMID 35831314]; PSTPIP1 (BioGRID) [PMID 29907651]; PTBP1 (BioGRID) [PMID 28977666]; PTEN (BioGRID) [PMID 31685992]; PUF60 (BioGRID) [PMID 28977666]; PUM3 (BioGRID) [PMID 28977666]; PWP2 (BioGRID) [PMID 28977666]; PWWP2A (BioGRID) [PMID 24981860]; PYHIN1 (IntAct/BioGRID) [PMID 25665578]; RAB7A (BioGRID) [PMID 28977666]; RABL6 (IntAct/BioGRID) [PMID 30021884, 35831314]; RACK1 (BioGRID) [PMID 28977666]; RAD18 (BioGRID) [PMID 31076518]; RAD21 (BioGRID) [PMID 22145905]; RAF1 (BioGRID) [PMID 36244648]; RAI1 (BioGRID) [PMID 32744500]; RARA (BioGRID) [PMID 28977666, 30021884]; RB1 (DIP) [PMID 19497860]; RBBP4 (IntAct/DIP/BioGRID/HPRD) [PMID 9790534, 9885572, 12493763, 21670149, 22939629, 24981860 and 9 more].
CHD4 interacts with RBBP6 (BioGRID) [PMID 32744500]; RBBP7 (IntAct/DIP/BioGRID/HPRD) [PMID 9790534, 12493763, 22939629, 25150861, 25247294, 26186194 and 5 more]; RBM10 (BioGRID) [PMID 28977666]; RBM14 (BioGRID) [PMID 28977666]; RBM15 (BioGRID) [PMID 28977666]; RBM15B (BioGRID) [PMID 28977666]; RBM17 (BioGRID) [PMID 28977666]; RBM19 (BioGRID) [PMID 28977666]; RBM25 (BioGRID) [PMID 28977666, 35831314]; RBM28 (BioGRID) [PMID 28977666]; RBM34 (BioGRID) [PMID 28977666]; RBM39 (BioGRID) [PMID 28977666]; RBM5 (BioGRID) [PMID 28977666]; RBMX (BioGRID) [PMID 28977666]; RBPJ (IntAct/BioGRID) [PMID 25609649, 36129980]; RCHY1 (BioGRID) [PMID 34091597]; RCOR1 (DIP/BioGRID/HPRD) [PMID 12493763, 19497860, 34709266, 35831314]; RECQL4 (BioGRID) [PMID 29229926]; REXO4 (BioGRID) [PMID 28977666]; RFC1 (BioGRID) [PMID 28977666]; RIGI (BioGRID) [PMID 32513696]; RIOK2 (BioGRID) [PMID 36736316]; RNF113A (BioGRID) [PMID 35819319]; RNF14 (BioGRID) [PMID 35831314]; RNF2 (BioGRID) [PMID 24457600].
CHD4 interacts with RNF4 (BioGRID) [PMID 29180619]; RNF8 (IntAct/BioGRID) [PMID 22531782, 26546801]; RORC (HPRD) [PMID 15144897]; RPA1 (BioGRID) [PMID 24332808]; RPA2 (BioGRID) [PMID 24332808]; RPA3 (BioGRID) [PMID 24332808]; RPL10 (BioGRID) [PMID 28977666]; RPL10A (BioGRID) [PMID 28977666]; RPL11 (BioGRID) [PMID 28977666]; RPL12 (BioGRID) [PMID 28977666]; RPL13 (BioGRID) [PMID 28977666]; RPL14 (BioGRID) [PMID 28977666]; RPL15 (BioGRID) [PMID 28977666]; RPL17 (BioGRID) [PMID 28977666]; RPL18 (BioGRID) [PMID 28977666]; RPL18A (BioGRID) [PMID 28977666]; RPL19 (BioGRID) [PMID 28977666]; RPL21 (BioGRID) [PMID 28977666]; RPL22 (BioGRID) [PMID 28977666]; RPL23 (BioGRID) [PMID 28977666]; RPL23A (BioGRID) [PMID 28977666]; RPL24 (BioGRID) [PMID 28977666]; RPL26 (BioGRID) [PMID 28977666]; RPL27 (BioGRID) [PMID 28977666]; RPL27A (BioGRID) [PMID 28977666].
CHD4 interacts with RPL3 (BioGRID) [PMID 28977666]; RPL30 (BioGRID) [PMID 28977666]; RPL31 (BioGRID) [PMID 28977666]; RPL35 (BioGRID) [PMID 28977666]; RPL4 (BioGRID) [PMID 28977666]; RPL5 (BioGRID) [PMID 28977666]; RPL6 (IntAct/BioGRID) [PMID 28977666, 30021884]; RPL7 (BioGRID) [PMID 28977666]; RPL7A (BioGRID) [PMID 28977666]; RPL8 (BioGRID) [PMID 28977666]; RPL9 (BioGRID) [PMID 28977666]; RPL9P7 (BioGRID) [PMID 28977666]; RPL9P8 (BioGRID) [PMID 28977666]; RPLP0 (BioGRID) [PMID 28977666]; RPLP1 (BioGRID) [PMID 28977666]; RPLP2 (BioGRID) [PMID 28977666]; RPN1 (BioGRID) [PMID 28977666]; RPS10 (BioGRID) [PMID 28977666]; RPS11 (BioGRID) [PMID 28977666]; RPS12 (BioGRID) [PMID 28977666]; RPS13 (BioGRID) [PMID 28977666]; RPS14 (BioGRID) [PMID 28977666]; RPS15 (BioGRID) [PMID 28977666]; RPS15A (BioGRID) [PMID 28977666]; RPS16 (BioGRID) [PMID 28977666].
CHD4 interacts with RPS17 (BioGRID) [PMID 28977666]; RPS18 (BioGRID) [PMID 28977666]; RPS19 (BioGRID) [PMID 28977666]; RPS19BP1 (BioGRID) [PMID 24981860]; RPS2 (BioGRID) [PMID 28977666]; RPS20 (BioGRID) [PMID 28977666]; RPS24 (BioGRID) [PMID 28977666]; RPS25 (BioGRID) [PMID 28977666]; RPS27 (BioGRID) [PMID 28977666]; RPS27A (BioGRID) [PMID 28977666]; RPS3 (BioGRID) [PMID 28977666]; RPS3A (BioGRID) [PMID 28977666]; RPS4X (BioGRID) [PMID 28977666]; RPS5 (BioGRID) [PMID 28977666]; RPS6 (BioGRID) [PMID 28977666]; RPS7 (BioGRID) [PMID 28977666]; RPS8 (BioGRID) [PMID 28977666]; RPS9 (BioGRID) [PMID 28977666]; RPSA (BioGRID) [PMID 28977666]; RRP1 (BioGRID) [PMID 28977666]; RRP12 (BioGRID) [PMID 28977666]; RRP1B (IntAct/BioGRID) [PMID 20926688, 28977666]; RSF1 (BioGRID) [PMID 32744500]; RSL1D1 (BioGRID) [PMID 28977666, 32744500]; RUNX1 (DIP) [PMID 19497860].
CHD4 interacts with RUVBL1 (BioGRID) [PMID 28977666, 35831314]; RUVBL2 (BioGRID) [PMID 28561026]; RYBP (IntAct) [PMID 34316702]; S100A7 (BioGRID) [PMID 28977666]; S100A8 (BioGRID) [PMID 28977666]; S100A9 (BioGRID) [PMID 28977666]; SAFB (BioGRID) [PMID 28977666]; SALL1 (BioGRID) [PMID 33961781]; SALL3 (BioGRID) [PMID 32744500]; SALL4 (BioGRID) [PMID 33283408, 33961781]; SAP18 (BioGRID) [PMID 28977666, 32744500, 35831314]; SAP30 (BioGRID/HPRD) [PMID 9790534, 24981860]; SART1 (BioGRID) [PMID 28977666]; SBSN (BioGRID) [PMID 28977666]; SCAF11 (BioGRID) [PMID 28977666]; SDAD1 (BioGRID) [PMID 28977666]; SERBP1 (BioGRID) [PMID 28977666]; SERPINB12 (BioGRID) [PMID 28977666]; SETD1A (BioGRID) [PMID 31076518]; SF3A1 (BioGRID) [PMID 28977666]; SF3A3 (BioGRID) [PMID 28977666]; SF3B1 (BioGRID) [PMID 28977666]; SF3B2 (BioGRID) [PMID 28977666, 35831314]; SF3B3 (BioGRID) [PMID 28977666]; SF3B6 (BioGRID) [PMID 28977666].
CHD4 interacts with SFPQ (BioGRID) [PMID 28977666]; SFSWAP (BioGRID) [PMID 28977666]; SGK3 (IntAct/BioGRID) [PMID 32707033]; SHPRH (BioGRID) [PMID 24981860]; SIK3 (IntAct/BioGRID) [PMID 32707033]; SIN3A (BioGRID/HPRD) [PMID 9790534, 12493763, 24981860, 35831314]; SIRT6 (BioGRID) [PMID 24169447, 31970415, 34244565]; SIRT7 (BioGRID) [PMID 22586326]; SLC25A3 (BioGRID) [PMID 28977666]; SLC25A5 (BioGRID) [PMID 28977666]; SLC25A6 (BioGRID) [PMID 28977666]; SLU7 (BioGRID) [PMID 28977666]; SMARCA1 (BioGRID) [PMID 24981860, 32744500]; SMARCA2 (BioGRID) [PMID 32744500]; SMARCA4 (IntAct/BioGRID/HPRD) [PMID 11003653, 14530259, 16217013, 28977666, 32744500, 35271311 and 1 more]; SMARCA5 (IntAct/BioGRID) [PMID 24981860, 28977666, 32744500, 35831314]; SMARCAD1 (BioGRID) [PMID 21549307]; SMARCB1 (BioGRID) [PMID 35831314]; SMARCC1 (BioGRID) [PMID 11003653, 16217013, 22939629, 28977666, 32744500, 35831314]; SMARCC2 (BioGRID) [PMID 28977666, 35831314]; SMARCD2 (BioGRID) [PMID 35831314]; SMARCE1 (BioGRID) [PMID 11003653, 28977666, 35831314]; SMC1A (BioGRID) [PMID 28977666]; SMC2 (BioGRID) [PMID 35831314]; SMC3 (BioGRID) [PMID 28977666].
CHD4 interacts with SMC4 (BioGRID) [PMID 35831314]; SNAI1 (BioGRID) [PMID 23011797]; SNAI2 (BioGRID) [PMID 23011797]; SNIP1 (BioGRID) [PMID 30404004]; SNRNP200 (BioGRID) [PMID 28977666]; SNRNP27 (IntAct/BioGRID) [PMID 28514442]; SNRNP35 (HPRD) [PMID 12493763]; SNRNP70 (BioGRID) [PMID 28977666]; SNRPA1 (BioGRID) [PMID 28977666]; SNRPD2 (BioGRID) [PMID 28977666]; SNRPD3 (BioGRID) [PMID 28977666]; SNRPF (BioGRID) [PMID 28977666]; SNU13 (BioGRID) [PMID 28977666]; SNW1 (IntAct/BioGRID) [PMID 20467437, 28977666, 32744500]; SOX2 (BioGRID) [PMID 21532573]; SPAG9 (BioGRID) [PMID 35831314]; SPEN (BioGRID) [PMID 28977666, 32744500]; SPTAN1 (BioGRID) [PMID 35831314]; SRC (IntAct/BioGRID) [PMID 31980649]; SRP68 (BioGRID) [PMID 28977666]; SRPK1 (BioGRID) [PMID 28977666]; SRRM1 (BioGRID) [PMID 16159877, 28977666, 32744500]; SRRM2 (BioGRID) [PMID 28977666]; SRRT (BioGRID) [PMID 28977666, 32744500]; SRSF1 (BioGRID) [PMID 28977666].
CHD4 interacts with SRSF3 (BioGRID) [PMID 28977666]; SRSF5 (BioGRID) [PMID 28977666]; SRSF6 (BioGRID) [PMID 28977666]; SRSF7 (BioGRID) [PMID 28977666]; SRSF9 (BioGRID) [PMID 28977666]; SSBP2 (DIP) [PMID 19497860]; SSBP3 (DIP) [PMID 19497860]; SSRP1 (BioGRID) [PMID 28977666, 32744500, 35271311]; ST6GALNAC6 (BioGRID) [PMID 29907651]; STAU1 (BioGRID) [PMID 28977666]; STIP1 (BioGRID) [PMID 33239621]; STK24 (BioGRID) [PMID 35831314]; STMN2 (BioGRID) [PMID 33961781]; STRBP (BioGRID) [PMID 28977666]; SUB1 (BioGRID) [PMID 26344197, 35831314]; SUDS3 (BioGRID) [PMID 24981860]; SUGP2 (BioGRID) [PMID 28977666]; SUMO2 (BioGRID) [PMID 19394292, 32786267]; SUPT16H (BioGRID) [PMID 28977666, 32744500]; SUPT5H (BioGRID) [PMID 28977666]; SUPT6H (BioGRID) [PMID 28977666]; SUV39H1 (IntAct/BioGRID) [PMID 27705803]; SUZ12 (BioGRID) [PMID 24457600, 24981860]; SYNCRIP (BioGRID) [PMID 28977666]; TAF15 (BioGRID) [PMID 28977666].
CHD4 interacts with TAF6 (BioGRID) [PMID 32744500]; TAF9 (IntAct) [PMID 20195357]; TAL1 (IntAct/DIP/BioGRID) [PMID 19497860]; TBL1XR1 (BioGRID) [PMID 22939629, 35831314]; TBL3 (BioGRID) [PMID 28977666]; TBX5 (BioGRID) [PMID 35182466]; TCF12 (DIP) [PMID 19497860]; TCF19 (BioGRID) [PMID 29042441]; TCF20 (BioGRID) [PMID 32744500]; TCF3 (DIP) [PMID 19497860]; TCF7L2 (IntAct/BioGRID) [PMID 30833792]; TCOF1 (BioGRID) [PMID 28977666, 32744500]; TEAD2 (IntAct/BioGRID) [PMID 25609649]; TFIP11 (BioGRID) [PMID 28977666]; THRAP3 (BioGRID) [PMID 28977666]; THRSP (BioGRID) [PMID 33961781]; TIPARP (BioGRID) [PMID 35439318]; TMPO (BioGRID) [PMID 28977666]; TNPO3 (BioGRID) [PMID 35831314]; TOP1 (BioGRID) [PMID 28977666, 32744500, 35271311]; TOP1MT (BioGRID) [PMID 32744500]; TOP2A (BioGRID) [PMID 28977666, 32744500, 35271311]; TOP2B (BioGRID) [PMID 28977666, 32744500]; TP53 (BioGRID) [PMID 32807901]; TPR (BioGRID) [PMID 28977666].
CHD4 interacts with TPT1 (BioGRID) [PMID 28846114]; TRA2B (BioGRID) [PMID 28977666]; TRAPPC8 (BioGRID) [PMID 32744500]; TRIM25 (BioGRID) [PMID 29117863]; TRIM27 (BioGRID/HPRD) [PMID 14530259]; TRIM28 (BioGRID) [PMID 28977666, 29955894, 35831314]; TRIM33 (IntAct) [PMID 20603019]; TRIM67 (BioGRID) [PMID 36215168]; TRIP12 (BioGRID) [PMID 32744500]; TRPS1 (BioGRID) [PMID 33961781]; TSHZ3 (BioGRID) [PMID 32744500]; TSR1 (BioGRID) [PMID 28977666, 35831314]; TSSK6 (IntAct/BioGRID) [PMID 32707033]; TTN (IntAct/BioGRID) [PMID 23414517]; TUBA1A (BioGRID) [PMID 28977666]; TUBA1B (BioGRID) [PMID 28977666]; TUBB (BioGRID) [PMID 28977666]; TUBB4B (BioGRID) [PMID 28977666]; TWIST1 (BioGRID) [PMID 20714342]; TXN (BioGRID) [PMID 28977666]; U2AF1 (BioGRID) [PMID 28977666]; U2AF2 (BioGRID) [PMID 28977666]; U2SURP (BioGRID) [PMID 28977666]; UBASH3B (BioGRID) [PMID 9790534]; UBC (BioGRID) [PMID 16196087].
CHD4 interacts with UBE2I (BioGRID) [PMID 15561718]; UBE2O (BioGRID) [PMID 36273042]; UBE4A (BioGRID) [PMID 35831314]; UBQLN2 (BioGRID) [PMID 30442662]; UBTF (BioGRID) [PMID 21555454, 28977666, 32744500]; USP11 (BioGRID) [PMID 31504778]; USP15 (BioGRID) [PMID 35831314]; USP36 (IntAct/BioGRID) [PMID 19615732, 28977666]; USP39 (BioGRID) [PMID 28977666]; USP43 (BioGRID) [PMID 30135474]; UTP14A (BioGRID) [PMID 28977666]; UTP18 (BioGRID) [PMID 28977666]; VARS1 (BioGRID) [PMID 35831314]; VCAM1 (IntAct/BioGRID) [PMID 19738201, 22623428]; VDAC1 (BioGRID) [PMID 28977666]; VDAC2 (BioGRID) [PMID 28977666]; VIM (BioGRID) [PMID 28977666]; VIRMA (BioGRID) [PMID 28977666, 29507755]; WBP11 (BioGRID) [PMID 28977666]; WDHD1 (BioGRID) [PMID 35831314]; WDR3 (BioGRID) [PMID 28977666]; WDR36 (BioGRID) [PMID 28977666]; WDR5 (BioGRID) [PMID 33022573, 35831314]; WDR76 (BioGRID) [PMID 31353912]; WDR77 (BioGRID) [PMID 28977470].
CHD4 interacts with WIZ (BioGRID) [PMID 32744500]; XAB2 (BioGRID) [PMID 28977666]; XIST (BioGRID) [PMID 29907651]; XRCC5 (BioGRID) [PMID 28977666]; XRCC6 (BioGRID) [PMID 28977666]; XRN1 (BIND/IntAct/BioGRID/HPRD) [PMID 15231747]; XRN2 (BioGRID) [PMID 28977666]; YLPM1 (BioGRID) [PMID 28977666]; ZBTB2 (BioGRID) [PMID 33301849]; ZBTB46 (BioGRID) [PMID 33961781]; ZBTB5 (BioGRID) [PMID 28977666]; ZBTB7A (BioGRID) [PMID 26446488]; ZC3H18 (BioGRID) [PMID 28977666, 29298432, 32744500]; ZC3HAV1 (BioGRID) [PMID 28977666]; ZCCHC8 (BioGRID) [PMID 28977666, 32744500]; ZDHHC5 (IntAct) [PMID 31402609]; ZFHX3 (BioGRID) [PMID 28977666, 32744500, 33283408]; ZFHX4 (BioGRID) [PMID 24440720, 28977666, 32744500]; ZFR (BioGRID) [PMID 28977666]; ZGPAT (IntAct) [PMID 19644445]; ZKSCAN1 (BioGRID) [PMID 28977666]; ZKSCAN8 (BioGRID) [PMID 28977666, 33961781]; ZMYM2 (BioGRID/HPRD) [PMID 12493763, 32744500, 32891193, 35831314]; ZMYM3 (BioGRID/HPRD) [PMID 12493763, 28242625, 32744500, 35831314]; ZMYM4 (IntAct/BioGRID) [PMID 27705803, 32744500].
CHD4 interacts with ZMYND8 (IntAct/BioGRID) [PMID 25593309, 26496610, 26655721, 28977666, 31753913, 32744500 and 1 more]; ZNF219 (IntAct/BioGRID) [PMID 26186194, 28514442, 33961781]; ZNF296 (BioGRID) [PMID 28977666]; ZNF326 (BioGRID) [PMID 28977666]; ZNF460 (BioGRID) [PMID 33961781]; ZNF462 (BioGRID) [PMID 32744500]; ZNF512 (BioGRID) [PMID 28977666]; ZNF512B (BioGRID) [PMID 24981860, 28977666, 32744500, 33961781]; ZNF524 (IntAct/BioGRID) [PMID 26186194, 28514442, 33961781]; ZNF581 (IntAct/BioGRID) [PMID 28514442, 33961781]; ZNF592 (BioGRID) [PMID 28977666, 32744500]; ZNF598 (BioGRID) [PMID 28685749]; ZNF622 (BioGRID) [PMID 28977666]; ZNF638 (BioGRID) [PMID 28977666]; ZNF644 (BioGRID) [PMID 32744500]; ZNF687 (BioGRID) [PMID 32744500]; ZNF784 (BioGRID) [PMID 33961781]; ZNF827 (IntAct/DIP/BioGRID) [PMID 25150861]; ZRANB1 (BioGRID) [PMID 35944360]; ZUP1 (BioGRID) [PMID 29576527].
CHD4 is in a complex with ACTB (CORUM) [PMID 16217013, 17620012]; ACTL6A (CORUM) [PMID 16217013]; ARID1A (CORUM) [PMID 16217013]; ATR (CORUM) [PMID 10545197]; BANF2 (CORUM) [PMID 17620012]; BCL6 (CORUM) [PMID 15454082]; CHD3 (IntAct/CORUM) [PMID 9804427, 12493763, 14681455, 16428440, 21734722, 23340908 and 4 more]; DPF2 (CORUM) [PMID 16217013]; DPY30 (CORUM) [PMID 17620012]; EMD (CORUM) [PMID 17620012]; GATAD2A (IntAct) [PMID 14681455, 16428440, 21734722, 23340908, 23791785, 24920672 and 2 more]; GATAD2B (IntAct/CORUM) [PMID 11297506, 11756549, 14681455, 16217013, 16428440, 21734722 and 5 more]; GSE1 (CORUM) [PMID 12493763]; GTF2I (CORUM) [PMID 12493763]; H3C1 (CORUM) [PMID 17620012]; H3C10 (CORUM) [PMID 17620012]; H3C11 (CORUM) [PMID 17620012]; H3C12 (CORUM) [PMID 17620012]; H3C2 (CORUM) [PMID 17620012]; H3C3 (CORUM) [PMID 17620012]; H3C4 (CORUM) [PMID 17620012]; H3C6 (CORUM) [PMID 17620012]; H3C7 (CORUM) [PMID 17620012]; H3C8 (CORUM) [PMID 17620012]; HDAC1 (IntAct/CORUM) [PMID 9790534, 9804427, 10444591, 11099047, 11297506, 11756549 and 13 more].
CHD4 is in a complex with HDAC2 (IntAct/CORUM) [PMID 9790534, 9804427, 9885572, 10444591, 10545197, 11297506 and 13 more]; HDAC3 (CORUM) [PMID 17620012]; HMG20B (CORUM) [PMID 12493763]; HNRNPC (CORUM) [PMID 16217013]; KDM1A (CORUM) [PMID 9804427, 12493763]; LMNB1 (CORUM) [PMID 17620012]; MBD2 (IntAct/CORUM) [PMID 10444591, 11297506, 11756549, 14681455, 16217013, 16428440 and 6 more]; MBD3 (IntAct/CORUM) [PMID 9790534, 9885572, 10444591, 11099047, 11297506, 11756549 and 10 more]; MED4 (CORUM) [PMID 17620012]; MTA1 (IntAct/CORUM) [PMID 9804427, 9885572, 12493763, 14681455, 16428440, 21734722 and 5 more]; MTA2 (IntAct/CORUM) [PMID 9790534, 10444591, 11099047, 11297506, 11756549, 12493763 and 11 more]; MTA3 (IntAct/CORUM) [PMID 9885572, 14681455, 15454082, 16428440, 21734722, 23340908 and 4 more]; NMI (CORUM) [PMID 17620012]; PHF21A (CORUM) [PMID 12493763]; RBBP4 (IntAct/CORUM) [PMID 9790534, 9804427, 9885572, 10444591, 11099047, 11297506 and 12 more]; RBBP7 (IntAct/CORUM) [PMID 9790534, 9885572, 10444591, 11297506, 11756549, 12493763 and 10 more]; RBL1 (CORUM) [PMID 17620012]; RBL2 (CORUM) [PMID 17620012]; RCOR1 (CORUM) [PMID 12493763, 17620012]; SAP18 (CORUM) [PMID 17620012]; SIN3A (CORUM) [PMID 12493763, 12920132]; SMARCA4 (CORUM) [PMID 16217013]; SMARCB1 (CORUM) [PMID 16217013, 17620012]; SMARCC1 (CORUM) [PMID 16217013, 17620012]; SMARCC2 (CORUM) [PMID 16217013, 17620012].
CHD4 is in a complex with SMARCD2 (CORUM) [PMID 16217013]; SMARCE1 (CORUM) [PMID 16217013]; SPTAN1 (CORUM) [PMID 17620012]; TBL1XR1 (CORUM) [PMID 17620012]; TBL1Y (CORUM) [PMID 17620012]; TRIM28 (CORUM) [PMID 17620012]; TWIST1 (CORUM) [PMID 20714342]; ZMYM2 (CORUM) [PMID 12493763]; ZMYM3 (CORUM) [PMID 12493763].